intracellular signal transduction
Rattus norvegicus, Gene Ontology annotations

The process in which a signal is passed on to downstream components within the cell, which become activated themselves to further propagate the signal and finally trigger a change in the function or state of the cell.

Identifier: GO:0035556
Parent terms: is a signal transduction
Child terms with annotated genes: cell cycle checkpoint signaling (163); ER-nucleus signaling pathway (32); osmosensory signaling pathway (6); intracellular receptor signaling pathway (194); endoplasmic reticulum unfolded protein response (67); stress-activated protein kinase signaling cascade (22); TOR signaling (39); mitochondria-nucleus signaling pathway (1); hippo signaling (24); signal transduction in response to DNA damage (164); phosphatidylinositol-mediated signaling (27); protein kinase C signaling (4); signal transduction by p53 class mediator (84); intrinsic apoptotic signaling pathway (162); hypoxia-inducible factor-1alpha signaling pathway (5); intracellular signaling cassette (732)
Aspect: biological process
Further genes annotated only to more specific terms: 1184
Evidence codes: IBA biological aspect of ancestor; IDA direct assay; IEA electronic annotation; IEP expression pattern; IMP mutant phenotype; ISO sequence orthology; ISS sequence or structural similarity; NAS non-traceable author statement; TAS traceable author statement

Genes annotated directly (83):
- Smpd2 (sphingomyelin phosphodiesterase 2): involved in, IMP PMID:12473648
- Hmox1 (heme oxygenase 1): involved in, IDA PMID:12225959
- Nrg3 (neuregulin 3): acts upstream of or within, ISO | involved in, IBA
- Wnk1 (WNK lysine deficient protein kinase 1): involved in, IDA PMID:10828064; IBA; ISO
- Prkd1 (protein kinase D1): involved in, IDA PMID:12057008; IBA; IEA; ISO
- Arpc2 (actin related protein 2/3 complex, subunit 2): involved in, IDA PMID:16027158
- Mcf2l (MCF.2 cell line derived transforming sequence-like): involved in, IDA PMID:7957046; IEA
- Mpdz (multiple PDZ domain crumbs cell polarity complex component): involved in, TAS PMID:9537516
- Pak1 (p21 (RAC1) activated kinase 1): involved in, TAS PMID:9779826; IBA
- Grb14 (growth factor receptor bound protein 14): involved in, IEP PMID:9748281; IBA
- Araf (A-Raf proto-oncogene, serine/threonine kinase): involved in, TAS PMID:9779826
- Dusp1 (dual specificity phosphatase 1): involved in, IDA PMID:11423551
- Nos2 (nitric oxide synthase 2): involved in, IMP PMID:15001568
- Fyn (FYN proto-oncogene, Src family tyrosine kinase): involved in, IMP (has input Nox4; occurs in cardiac muscle cell; part of negative regulation of hydrogen peroxide biosynthetic process) PMID:27525436; IEA; ISO
- Pag1 (phosphoprotein membrane anchor with glycosphingolipid microdomains 1): involved in, IEA; IBA; ISO
- Prkce (protein kinase C, epsilon): involved in, IDA PMID:11562372; IBA
- Npr1 (natriuretic peptide receptor 1): involved in, IDA PMID:11788449; IEA
- Ccn2 (cellular communication network factor 2): involved in, IDA PMID:12193543
- Src (SRC proto-oncogene, non-receptor tyrosine kinase): acts upstream of or within, ISO | involved in, ISO
- Pdzd2 (PDZ domain containing 2): involved in, TAS PMID:10896674
- Prkca (protein kinase C, alpha): involved in, IDA PMID:11562372; IBA
- Prkcd (protein kinase C, delta): involved in, IDA PMID:11562372; IBA; IEA
- Sik1 (salt-inducible kinase 1): involved in, IEA; ISS; IBA; ISO
- Mapk3 (mitogen activated protein kinase 3): involved in, IDA PMID:12072413; TAS PMID:9779826; IBA
- Edn1 (endothelin 1): involved in, IDA PMID:12388423
- Akt1 (AKT serine/threonine kinase 1): acts upstream of or within, ISO | involved in, IBA
- Coro1b (coronin 1B): involved in, IDA PMID:16027158
- Ddit4 (DNA-damage-inducible transcript 4): involved in, IMP PMID:19118169
- Plcd4 (phospholipase C, delta 4): involved in, TAS PMID:8550568; IEA
- Vav1 (vav guanine nucleotide exchange factor 1): acts upstream of or within, ISO | involved in, IEA
- Ecel1 (endothelin converting enzyme-like 1): involved in, IDA PMID:12417666
- Plcg2 (phospholipase C, gamma 2): involved in, IMP (causally upstream of positive regulation of gene expression; part of positive regulation of cell cycle G1/S phase transition) PMID:31549850; IEA; ISO
- Socs3 (suppressor of cytokine signaling 3): involved in, IDA PMID:12239110; IEA
- Jak3 (Janus kinase 3): acts upstream of or within, ISO | involved in, IEA; ISS; IBA
- Pak3 (p21 (RAC1) activated kinase 3): involved in, TAS PMID:9779826; IBA
- Dmrt1 (doublesex and mab-3 related transcription factor 1): involved in, IDA PMID:11181532
- Plce1 (phospholipase C, epsilon 1): involved in, IEA; ISS; ISO
- Dapk3 (death-associated protein kinase 3): involved in, IDA PMID:10602480; IBA; IEA; ISO
- Tesk2 (testis associated actin remodelling kinase 2): involved in, NAS PMID:10512679
- Hmga2 (high mobility group AT-hook 2): involved in, ISS; IBA; IEA; ISO
- Adcy4 (adenylate cyclase 4): involved in, IDA PMID:1946437; IEA
- Ppp1r1b (protein phosphatase 1, regulatory (inhibitor) subunit 1B): involved in, IDA PMID:12466426; IBA
- Pdpk1 (3-phosphoinositide dependent protein kinase-1): acts upstream of or within, ISO | involved in, IBA
- Smad2 (SMAD family member 2): acts upstream of or within, ISO | involved in, ISS
- Socs2 (suppressor of cytokine signaling 2): acts upstream of or within, ISO | involved in, IEA
- Gab2 (GRB2-associated binding protein 2): involved in, IDA PMID:10973965
- Stk17b (serine/threonine kinase 17b): involved in, IDA PMID:11481038; ISS; IBA; IEA; 1 more
- Pdgfrb (platelet derived growth factor receptor beta): involved in, IMP PMID:18298916
- Jak1 (Janus kinase 1): acts upstream of or within, ISO | involved in, IEA
- Lep (leptin): involved in, TAS PMID:11829746; IDA PMID:12130569
- Mdk (midkine): involved in, ISS; IEA; ISO
- Pde2a (phosphodiesterase 2A): involved in, IMP PMID:28463107; ISO
- Kalrn (kalirin, RhoGEF kinase): involved in, IDA PMID:12177196; IBA
- Map4k3 (mitogen-activated protein kinase kinase kinase kinase 3): involved in, ISS; IBA; ISO
- Wnk4 (WNK lysine deficient protein kinase 4): involved in, ISS; IBA
- Egf (epidermal growth factor): involved in, TAS PMID:12297494
- Flcn (folliculin): involved in, ISS; IEA; ISO
- Syk (spleen associated tyrosine kinase): acts upstream of or within, ISO | involved in, IEA; ISO
- Cilk1 (ciliogenesis associated kinase 1): involved in, IDA PMID:8570168; IBA; ISO
- Raf1 (Raf-1 proto-oncogene, serine/threonine kinase): involved in, TAS PMID:9779826
- Egfr (epidermal growth factor receptor): involved in, IDA PMID:12107054
- Mapk14 (mitogen activated protein kinase 14): involved in, TAS PMID:9779826; ISS; IBA; ISO; 1 more
- Stmn1 (stathmin 1): involved in, TAS PMID:9788875
- Mos (MOS proto-oncogene, serine/threonine kinase): involved in, TAS PMID:9779826
- Lrrk2 (leucine-rich repeat kinase 2): involved in, ISS (occurs in cerebral cortex neuron); IBA; IEA; ISO
- Pbp2 (phosphatidylethanolamine binding protein 2): involved in, TAS PMID:12193403
- Mark2 (microtubule affinity regulating kinase 2): involved in, ISS; IBA; ISO
- Jak2 (Janus kinase 2): acts upstream of or within, ISO | involved in, IEA; IBA
- Map2k1 (mitogen activated protein kinase kinase 1): involved in, TAS PMID:9779826
- Smad7 (SMAD family member 7): involved in, IDA PMID:11959632
- Mapk1 (mitogen activated protein kinase 1): involved in, IDA PMID:12072413; TAS PMID:9779826; IBA
- Prkcq (protein kinase C, theta): acts upstream of or within, ISO | involved in, IDA PMID:12697665; IBA; IEA
- Mast1 (microtubule associated serine/threonine kinase 1): involved in, ISS; IBA
- Mark1 (microtubule affinity regulating kinase 1): involved in, IDA PMID:9108484; IBA; ISO
- Prkcz (protein kinase C, zeta): involved in, IDA PMID:12130632; IMP PMID:20570724; IBA
- Shc3 (SHC adaptor protein 3): involved in, TAS PMID:12882334; IEA
- Igfbp4 (insulin-like growth factor binding protein 4): involved in, TAS PMID:12193414
- Igfbp5 (insulin-like growth factor binding protein 5): involved in, IEP PMID:12193414
- Tgfbr1 (transforming growth factor, beta receptor 1): involved in, ISS
- Sh3bp5 (SH3-domain binding protein 5): acts upstream of or within, ISO | involved in, IEA; IBA
- Casp3 (caspase 3): involved in, IMP PMID:12492473
- Sik2 (salt-inducible kinase 2): involved in, IEA; IBA; ISO
- Ppm1f (protein phosphatase, Mg2+/Mn2+ dependent, 1F): involved in, IDA PMID:11559703; ISS; IEA; ISO

Genes annotated directly: involved in, IBA (88):
- Irak2 (interleukin-1 receptor-associated kinase 2)
- Lcp2 (lymphocyte cytosolic protein 2)
- Dgkh (diacylglycerol kinase, eta)
- Sh2d6 (SH2 domain containing 6)
- Stk32a (serine/threonine kinase 32A)
- Apbb1ip (amyloid beta precursor protein binding family B member 1 interacting protein)
- Mapk15 (mitogen-activated protein kinase 15)
- Prkcg (protein kinase C, gamma)
- Mak (male germ cell-associated kinase)
- Stk25 (serine/threonine kinase 25)
- Smokl2 (sperm motility kinase like 2)
- Hmga1 (high mobility group AT-hook 1)
- Oxt (oxytocin/neurophysin I prepropeptide)
- Akt2 (AKT serine/threonine kinase 2)
- Mapk11 (mitogen-activated protein kinase 11)
- Lrrc39 (leucine rich repeat containing 39)
- Mok (MOK protein kinase)
- LOC134479831 (putative sperm motility kinase W)
- Stk10 (serine/threonine kinase 10)
- Prkcb (protein kinase C, beta)
- Mark4 (microtubule affinity regulating kinase 4)
- Lrrc18 (leucine rich repeat containing 18)
- Otud6b (OTU deubiquitinase 6B)
- Gmip (Gem-interacting protein)
- Dgka (diacylglycerol kinase, alpha)
- Nim1k (NIM1 serine/threonine protein kinase)
- Lrrd1 (leucine-rich repeats and death domain containing 1)
- Ppp1r1c (protein phosphatase 1, regulatory (inhibitor) subunit 1C)
- Lrrc59 (leucine rich repeat containing 59)
- Camk4 (calcium/calmodulin-dependent protein kinase IV)
- Dgke (diacylglycerol kinase epsilon)
- Raph1 (Ras association (RalGDS/AF-6) and pleckstrin homology domains 1)
- Dgkb (diacylglycerol kinase, beta)
- Irak1 (interleukin-1 receptor-associated kinase 1)
- Shoc2 (SHOC2 leucine-rich repeat scaffold protein)
- Mapkapk2 (MAPK activated protein kinase 2)
- Irak4 (interleukin-1 receptor-associated kinase 4)
- Mapkapk3 (MAPK activated protein kinase 3)
- Dgki (diacylglycerol kinase, iota)
- Mapk7 (mitogen-activated protein kinase 7)
- Dgkq (diacylglycerol kinase, theta)
- Mapk6 (mitogen-activated protein kinase 6)
- Hunk (hormonally upregulated Neu-associated kinase)
- Nrbp2 (nuclear receptor binding protein 2)
- Nrg2 (neuregulin 2)
- Srpk3 (SRSF protein kinase 3)
- Dgkz (diacylglycerol kinase zeta)
- Ppp1r2 (protein phosphatase 1, regulatory (inhibitor) subunit 2)
- Stk32b (serine/threonine kinase 32B)
- Dgkg (diacylglycerol kinase, gamma)
- Stk39 (serine threonine kinase 39)
- LOC134479633 (putative sperm motility kinase W)
- Pkn2 (protein kinase N2)
- Lrr1 (leucine rich repeat protein 1)
- Smokl9 (sperm motility kinase like 9)
- Pak4 (p21 (RAC1) activated kinase 4)
- Mastl (microtubule associated serine/threonine kinase-like)
- Pak5 (p21 (RAC1) activated kinase 5)
- Mapk13 (mitogen activated protein kinase 13)
- Sh2b1 (SH2B adaptor protein 1)
- ENSRNOG00000067941
- Ppp1r2l1 (protein phosphatase 1, regulatory (inhibitor) subunit 2 like 1)
- Grb7 (growth factor receptor bound protein 7)
- Camkk1 (calcium/calmodulin-dependent protein kinase kinase 1)
- Prkd3 (protein kinase D3)
- Smokl4 (sperm motility kinase like 4)
- Lrrc63 (leucine rich repeat containing 63)
- Irak3 (interleukin-1 receptor-associated kinase 3)
- Slk (STE20-like kinase)
- Mapk12 (mitogen-activated protein kinase 12)
- Grb10 (growth factor receptor bound protein 10)
- Prkci (protein kinase C, iota)
- Mark3 (microtubule affinity regulating kinase 3)
- Lrrc30 (leucine rich repeat containing 30)
- Stk32c (serine/threonine kinase 32C)
- LOC134485014 (sperm motility kinase Y-like)
- Ppp1r1a (protein phosphatase 1, regulatory (inhibitor) subunit 1A)
- Stk24 (serine/threonine kinase 24)
- Melk (maternal embryonic leucine zipper kinase)
- LOC120093063 (sperm motility kinase-like)
- Wnk3 (WNK lysine deficient protein kinase 3)
- Akt3 (AKT serine/threonine kinase 3)
- Mapk4 (mitogen-activated protein kinase 4)
- Nrg1 (neuregulin 1)
- Phlpp1 (PH domain and leucine rich repeat protein phosphatase 1)
- Pkn1 (protein kinase N1)
- Pidd1 (p53-induced death domain protein 1)
- Prkch (protein kinase C, eta)

Genes annotated directly: acts upstream of or within, ISO (18):
Arfgef2 Cblb Cnksr2 Dok1 Gna12 Gna13 Gsk3b Inpp5d Kit Lyn Map3k3 Nfatc1 Ptpn6 Sh2b3 Ss18 Thop1 Zap70 Zfp36

Genes annotated directly: involved in, IEA (128):
Abr, Adcy1, Adcy10, Adcy2, Adcy3, Adcy5, Adcy6, Adcy7, Adcy8, Adcy9, Arhgef11, Arhgef12, Arhgef3, Arhgef4, Arhgef5, Arhgef6, Arhgef7, Asb1, Asb10, Asb12, Asb13, Asb14, Asb15, Asb16, Asb17,
Asb18, Asb2, Asb3, Asb4, Asb5, Asb6, Asb8, Bcr, Bid, Bmx, Cish, Crkl, Dcdc2a, Dcdc2b, Dcdc2c, Dclk2, Dclk3, Dcx, Depdc1, Depdc1b, Depdc5, Depdc7, Deptor, Dnmbp, Dvl1,
Dvl2, Dvl3, Ect2, Gpr155, Gucy1a1, Gucy1a2, Gucy1b1, Gucy1b2, Gucy2c, Gucy2d, Gucy2e, Gucy2f, Gucy2g, Itk, Itsn1, Kctd9, Mcf2, Myo9a, Myo9b, Net1, Npr2, Plcb1, Plcb2, Plcb3, Plcb4,
Plcd1, Plcd3, Plcg1, Plch1, Plch2, Plcl1, Plcl2, Plcz1, Pld1, Pld2, Plek, Plek2, Prex1, Prex2, Psen2, Rab40b, Rab40c, Rasa2, Rasa3, Rasa4, Rasal1, Rasgrf1, Rgs7, Rgs9, Rnf7,
Rp1, Rp1l1, Rps6ka1, Rps6ka2, Rps6ka3, Rps6ka6, Sh3bp5l, Shc1, Shc2, Shc4, Socs1, Socs4, Socs5, Socs6, Socs7, Spata13, Spsb2, Spsb4, Tec, Tiam1, Tiam2, Tlr3, Tyk2, Vav2, Vav3,
Wfs1, Wsb1, Wsb2

Genes annotated directly: involved in, ISO (40):
- Ager (advanced glycosylation end product-specific receptor)
- Cd300a (Cd300a molecule)
- Clnk (cytokine-dependent hematopoietic cell linker)
- Cntnap2 (contactin associated protein 2)
- Cspg4 (chondroitin sulfate proteoglycan 4)
- Ddit3 (DNA-damage inducible transcript 3)
- Ddx3x (DEAD-box helicase 3, X-linked)
- Dlc1 (DLC1 Rho GTPase activating protein)
- Drd2 (dopamine receptor D2)
- Dusp22 (dual specificity phosphatase 22)
- Fam220a (family with sequence similarity 220, member A)
- Gprc5b (G protein-coupled receptor, class C, group 5, member B)
- Hck (HCK proto-oncogene, Src family tyrosine kinase)
- Hspb1 (heat shock protein family B (small) member 1)
- Ift122 (intraflagellar transport 122)
- Igbp1 (immunoglobulin binding protein 1)
- Lat (linker for activation of T cells)
- Lat2 (linker for activation of T cells family, member 2)
- Lck (LCK proto-oncogene, Src family tyrosine kinase)
- Map4k4 (mitogen-activated protein kinase kinase kinase kinase 4)
- Mavs (mitochondrial antiviral signaling protein)
- Mtcp1 (mature T-cell proliferation 1)
- Mvp (major vault protein)
- Myadm (myeloid-associated differentiation marker)
- Nckap1l (NCK associated protein 1 like)
- Nox4 (NADPH oxidase 4)
- Pdcd10 (programmed cell death 10)
- Pdgfb (platelet derived growth factor subunit B)
- Pla2g1b (phospholipase A2 group IB)
- Pnpla8 (patatin like domain 8, phospholipase A2)
- Rela (RELA proto-oncogene, NF-kB subunit)
- Rock1 (Rho-associated coiled-coil containing protein kinase 1)
- Rpl10 (ribosomal protein L10)
- Rraga (Ras-related GTP binding A)
- Sphk2 (sphingosine kinase 2)
- Stk26 (serine/threonine kinase 26)
- Stk3 (serine/threonine kinase 3)
- Stk38l (serine/threonine kinase 38 like)
- Tcl1a (Tcl1 family Akt coactivator A)
- Zdhhc6 (zDHHC palmitoyltransferase 6)

Genes annotated directly: involved in, IBA; ISO (10):
- Blnk (B-cell linker)
- Dapk2 (death-associated protein kinase 2)
- Lax1 (lymphocyte transmembrane adaptor 1)
- Mknk1 (MAPK interacting serine/threonine kinase 1)
- Mknk2 (MAPK interacting serine/threonine kinase 2)
- Nlk (nemo like kinase)
- Oxsr1 (oxidative stress responsive kinase 1)
- Sgk1 (serum/glucocorticoid regulated kinase 1)
- Sgk3 (serum/glucocorticoid regulated kinase family, member 3)
- Sh2b2 (SH2B adaptor protein 2)

Genes annotated directly: involved in, IEA; ISO (39):
- Rapgef3 (Rap guanine nucleotide exchange factor 3)
- Psen1 (presenilin 1)
- Tfrc (transferrin receptor)
- Smad4 (SMAD family member 4)
- Rhebl1 (RHEB like 1)
- Ripk4 (receptor-interacting serine-threonine kinase 4)
- Stk4 (serine/threonine kinase 4)
- Pikfyve (phosphoinositide kinase, FYVE-type zinc finger containing)
- Srpk2 (SRSF protein kinase 2)
- Nwd1 (NACHT and WD repeat domain containing 1)
- Nfam1 (NFAT activating protein with ITAM motif 1)
- Rps6ka4 (ribosomal protein S6 kinase A4)
- Ripk1 (receptor interacting serine/threonine kinase 1)
- Prnp (prion protein)
- Tgfbr3 (transforming growth factor beta receptor 3)
- Wars1 (tryptophanyl-tRNA synthetase 1)
- Rtkn2 (rhotekin 2)
- Prkg2 (protein kinase cGMP-dependent 2)
- Tnik (TRAF2 and NCK interacting kinase)
- Lats2 (large tumor suppressor kinase 2)
- Wnt11 (Wnt family member 11)
- Flot1 (flotillin 1)
- Map3k4 (mitogen activated protein kinase kinase kinase 4)
- Nek11 (NIMA-related kinase 11)
- Rit2 (Ras-like without CAAX 2)
- Nod2 (nucleotide-binding oligomerization domain containing 2)
- Htra2 (HtrA serine peptidase 2)
- Prkag2 (protein kinase AMP-activated non-catalytic subunit gamma 2)
- Mc1r (melanocortin 1 receptor)
- Stk38 (serine/threonine kinase 38)
- Rps6ka5 (ribosomal protein S6 kinase A5)
- Btk (Bruton tyrosine kinase)
- Ripk3 (receptor-interacting serine-threonine kinase 3)
- Map4k2 (mitogen activated protein kinase kinase kinase kinase 2)
- Map3k20 (mitogen-activated protein kinase kinase kinase 20)
- Abl1 (ABL proto-oncogene 1, non-receptor tyrosine kinase)
- Map3k2 (mitogen activated protein kinase kinase kinase 2)
- Pink1 (PTEN induced kinase 1)
- Csk (C-terminal Src kinase)

Genes annotated directly: involved in, IBA; IEA; ISO (12):
Haspin, Sgk2, Map4k1, Pak2, Dapk1, Dgkk, Map4k5, Mfhas1, Avp, Srpk1, Prkd2, Nod1

Genes annotated directly: involved in, ISS; ISO (9):
Camk1, Dab2ip, Erbb2, Impact, Myzap, Notch2, Nr4a3, Scg2, Tmem106a
